microRNA set: negative regulation of cell growth involved in contact inhibition (GO:0060243)
Species: Homo sapiens
Database: miEAA, GO Annotations indirect mature

microRNAs (1):
- hsa-miR-335-5p
